# PMC5731705-pone.0189664.s004.xlsx-DN Vs control-GO 0002376

Organism: Homo sapiens
Source: Enrichr library Rummagene signatures
Set type: gene sets mined from supplementary tables of open-access papers
Resource: https://rummagene.com/

Labelled down (123):
TIPARP, TMEM176B, ZC3H12A, LPXN, MX1, ANGPT1, OAS2, NFIL3, EFNB1, MIF, IGFBP2, CTSK, FST, GBP3, LDB1, RGCC, APOD, SOX4, MAFB, BST2, CCL2, ALCAM, IFITM1, HOXB3, IFIT2,
OAS1, IL24, ECM1, PTX3, SQSTM1, ARPC3, DUSP10, CTSS, HOXB4, IL7R, IFI27L2, KLF2, ITGA2, IL4R, CCL7, IL1B, VEGFC, EGR1, MID1, TAPBP, POU2F2, CXCL1, IFI27L1, RSAD2, TNIP1,
DPP4, MFAP5, SATB1, SERPING1, BDKRB1, RUNX3, CSF3, IFIT1B, CXCL2, NCAM1, HOXB7, CXCL5, SLFN13, CCNB2, EPS8, EPAS1, OSTM1, APBB1IP, ID2, IFI27, ACE, RAC2, GBP1, FOXP1, CXCL3,
MMP14, IFITM3, KIT, H2BC13, SLC7A8, CYP26B1, IFIT1, HOXB8, PDE4B, HMOX1, HDAC9, EDN1, GBP2, PLCG1, NIPAL3, FOS, ITGA3, CLU, WNT5A, THBS4, KIF18A, MX2, CYBA, C3, IL1RN,
ACVR2A, IK, CFD, SPON2, UNG, SFRP1, PDGFD, RIGI, NFKBIA, SKAP2, IFIT3, CENPE, TYRO3, AMPD3, TNFRSF21, HERC6, CXCL6, SLFN11, IFIH1, IFI30, PRDM1, MEIS1, ITGA6

Study: PMC5731705
